actin cytoskeleton
Homo sapiens, Harmonizome dataset GO Cellular Component Annotations 2015

The part of the cytoskeleton (the internal framework of a cell) composed of actin and associated proteins. Includes actin cytoskeleton-associated complexes. (Gene Ontology, GO_0015629)

Link: http://amigo.geneontology.org/amigo/term/GO:0015629
Set type: cellular component

Genes (206):
ABL1, ABL2, ABLIM1, ABLIM2, ABRA, ACACA, ACTA1, ACTA2, ACTL7B, ACTR2, ACTR3, ADAM17, AFAP1, AHNAK, AIF1L, ALDOA, AMPH, ANKRD23, ANLN, APBB3, APOB, ARC, ARHGAP32, ARHGAP35, ARHGAP6,
ARPC1A, ARPC1B, ARPC2, ARPC3, ARPC5, AVIL, BAIAP2, BAIAP2L1, BCAR1, BFSP1, BIN1, C10orf90, C9orf72, CALD1, CAPZA1, CAPZA2, CAPZB, CASK, CATIP, CD2AP, CDC42EP1, CDC42EP3, CDC42EP4, CDH1, CENPQ,
CFL2, CIT, CLIC4, CLIC5, CNN3, CORO1B, CORO1C, CORO2A, CORO2B, CORO6, CRK, CROCC, CTDP1, CTNNA1, CTNNA2, CTTNBP2NL, DAPK1, DBN1, DENND2A, DMTN, DSTN, ERAL1, EZR, FER, FGD4,
FGR, FHL2, FLNA, FLNB, FMN2, FSCN1, FSCN2, FSCN3, FYB1, GABARAP, GAS2L3, GSN, H1-0, HAP1, HAX1, HSPB7, IFIT5, INTS6, IQGAP1, IQGAP2, IVNS1ABP, JUP, KALRN, KLHL17, KLHL2,
KLHL20, KLHL27, KNTC1, KPTN, LCP1, LIMA1, LRIF1, LSP1, MACF1, MAD1L1, MAP7D3, MARCKS, MCRS1, MPRIP, MSRA, MSRB1, MTSS1, MYH10, MYH9, MYL2, MYLK3, MYO1E, MYO9B, MYOT, MYOZ1,
MYOZ2, MYRIP, NCAPG, NCOA5, NEB, NFATC2, NFE2, NHERF1, NIBAN2, NMT1, NOTCH3, NPFFR2, ONECUT2, OPHN1, ORC4, PALLD, PARVA, PAWR, PDLIM2, PDLIM3, PDLIM5, PDLIM7, PDXP, PEAK1, PGM1,
PHC3, PKNOX2, POU6F1, PPP1R12A, PSMB3, RAB22A, RAB5A, RAI14, RARA, RFLNB, RIGI, RINL, SCNN1D, SEPTIN2, SEPTIN7, SEPTIN9, SHROOM4, SLC16A3, SMTN, SNCA, SORBS2, SPTA1, SPTB, SRCIN1, STAG2,
STK17B, STK38L, STOML2, SVIL, SYNPO, SYNPO2, TAF5, TARS1, TAX1BP3, TCERG1, TLN2, TNNC1, TOPBP1, TRIOBP, TTC17, TWF1, UBE2K, USH1G, VASP, VCL, VILL, WAS, WASF1, WASF2, WASHC3,
WASL, WIPF1, ZNF174, ZNF185, ZNF268, ZNF74
